# theobromine

Organism: Homo sapiens
Source: DSigDB
Evidence: text mining of abstracts

Genes named with it (1):
- CYP2C8 (cytochrome P450 family 2 subfamily C member 8): PMID 24003488, 21468923, 21468923, 20859793, 24555232, 24555232
